GO term: glycoprotein biosynthetic process
Species: Gallus gallus
Database: Gene Ontology annotations
Description: The chemical reactions and pathways resulting in the formation of glycoproteins, a protein that contains covalently bound glycose (i.e. monosaccharide) residues; the glycose occurs most commonly as oligosaccharide or fairly small polysaccharide but occasionally as monosaccharide.
Identifier: GO:0009101
Synonyms: glycoprotein anabolism; glycoprotein biosynthesis; glycoprotein formation; glycoprotein synthesis
Parent terms: is a macromolecule biosynthetic process; is a glycoprotein metabolic process; is a carbohydrate derivative biosynthetic process
Child terms with annotated genes: protein N-linked glycosylation (62); N-glycan processing (12); protein O-linked glycosylation (92); protein C-linked glycosylation (1); proteoglycan biosynthetic process (53); protein post-translational transfer of dolichol-linked oligosaccharide (1); protein co-translational transfer of dolichol-linked oligosaccharide (1)
Aspect: biological process
Evidence codes: IBA biological aspect of ancestor; IDA direct assay; IEA electronic annotation; ISS sequence or structural similarity

Genes annotated directly (5):
- B4GALT5 (beta-1,4-galactosyltransferase 5): involved in, IBA; IEA
- DDOST (dolichyl-diphosphooligosaccharide--protein glycosyltransferase non-catalytic subunit): involved in, ISS
- LARGE1 (LARGE xylosyl- and glucuronyltransferase 1): involved in, IEA; ISS
- NUS1 (NUS1 dehydrodolichyl diphosphate synthase subunit): involved in, IBA; IEA
- ST6GALNAC1 (ST6 N-acetylgalactosaminide alpha-2,6-sialyltransferase 1): involved in, IDA PMID:8288607; IEA; IBA; ISS

Genes annotated directly: involved in, IEA (67):
B3GNT5, B3GALNT1, ST8SIA1, ST8SIA3L, UGGT2, ISPD, B3GALT2, ST6GALNAC2, FUT6, STT3B, B3GNT3, GCNT1, FUT8, ST8SIA2, B3GALT5, B4GALT7, ST6GALNAC4, ST6GAL1, B4GALT3, B4GALTL, COG7, A0A8V0X6H6, ST8SIA5, B3GNT4, FUT10,
EXT2, A0A8V0X4M5, B3GALNT2, MGAT4A, STT3A, FUT11, ST6GALNAC3, B3GNT2, ST6GALNAC5, MGAT5B, COG3, ST6GAL2, A0A8V0X6I2, B3GNT9, NPC1, OSTC, B3GNT7, FUT7, B4GALT6, ST6GALNAC2L, ST8SIA3, B3GALT1, EXT1, ST8SIA6, ST8SIA4,
B3GALT6, B4GALT2, ALG2, MGAT4B, EXTL1, FUT4, MGAT5, EXTL3, A0A8V1AFT8, B3GNT10, ST6GALNAC6, FUT9, B4GALT4, TNIP1, POMGNT1, A0A8V0X2F7, UGGT1

Genes annotated directly: involved in, IEA; IBA (8):
ST3GAL3, ST3GAL6, ST3GAL5, ST3GAL4, ST3GAL8, ST3GAL2, ST3GAL9, ST3GAL1

Genes annotated directly: involved in, IBA (4):
GAL3ST2, ALG1, FKTN, GMPPB

Further genes annotated to more specific terms (126):
B3GAT1L, ALG14, GALNTL6, GALNT7, MGAT4F, CHPF2, TET2, POFUT2, COLGALT1, CHST8, HS3ST1L, TMTC4, RFT1, GALNT15, C1GALT1C1, GORAB, LOC101747844, DPM1, XXYLT1, A4GNT, NDST4, TMTC1, IGF1, SRD5A3, DSE,
CHST12, B4GALT1, ENTPD5, HS2ST1, DAD1, HS3ST4, ALG6, CHSY1, GALNT14, XYLT2, NDST2, DOLPP1, B3GAT1, GALNT3, XYLT1, NDST3, CSGALNACT1, CHST7, HS3ST1, EOGT, DPAGT1, TMEM258, TUSC3, CHST13, PMM2,
GALNT12, ALG13, MAN1B1, TMTC3, TMTC2, OGT, BMPR1B, GALNT2, HS3ST6, ALG12, KDELC2, FAM20B, POMGNT2, CHST9, HS3ST3A1, UGDH, KDELC1, CHST6, B3GLCT, RXYLT1, TMEM260, GALNT16, CHST1, CSGALNACT2, GLCE,
CANT1, HS6ST1, HS6ST2, A0A8V0XQY2, HS3ST5, POGLUT1, CHST3, DHDDS, GANC, MGAT2, WBSCR17, ALG11, ALG10, A0A1D5P9Q8, ENGASE, ENTPD6, UBE2J1, ALG5, MOGS, MAN2A1, A0A8V0Z1U8, POFUT1, GALNT11, CHPF, ALG9,
NDST1, RPN2, B3GAT3, ALG8, PMM1, DPY19L1, CHST10, MAGT1, GXYLT1, A0A1L1RT72, POMT1, GALNT18, GNPTAB, GALNT10, LARGE2, POMT2, LOC121108177, POMK, TET3, SLC35B2, MGAT4C, GXYLT2, CHSY3, A0A8V0XQM5, GALNT9,
DERL3
